polyunsaturated
Homo sapiens, Harmonizome dataset GeneRIF Biological Term Annotations

Set type: biological term
Association: gene-biological term associations from literature-supported statements describing functions of genes
Measurement: association by literature curation

Genes (57):
- ABCG1 (ATP binding cassette subfamily G member 1)
- ADORA1 (adenosine A1 receptor)
- ADRB3 (adrenoceptor beta 3)
- ALB (albumin)
- ALOXE3 (arachidonate epidermal lipoxygenase 3)
- APOA1 (apolipoprotein A1)
- APOA5 (apolipoprotein A5)
- APOB (apolipoprotein B)
- APOE (apolipoprotein E)
- BDNF (brain derived neurotrophic factor)
- C3 (complement C3)
- CASP9 (caspase 9)
- CETP (cholesteryl ester transfer protein)
- CNR1 (cannabinoid receptor 1)
- CRP (C-reactive protein)
- CXCR4 (C-X-C motif chemokine receptor 4)
- CYP4F3 (cytochrome P450 family 4 subfamily F member 3)
- ENPP6 (ectonucleotide pyrophosphatase/phosphodiesterase 6)
- F3 (coagulation factor III, tissue factor)
- FAAH (fatty acid amide hydrolase)
- FADS1 (fatty acid desaturase 1)
- FADS2 (fatty acid desaturase 2)
- FASLG (Fas ligand)
- FASN (fatty acid synthase)
- GPX7 (glutathione peroxidase 7)
- HSP90B1 (heat shock protein 90 beta family member 1)
- LDLR (low density lipoprotein receptor)
- LPL (lipoprotein lipase)
- LTA4H (leukotriene A4 hydrolase)
- MAT1A (methionine adenosyltransferase 1A)
- MERTK (MER proto-oncogene, tyrosine kinase)
- MTHFR (methylenetetrahydrofolate reductase)
- MYD88 (MYD88 innate immune signal transduction adaptor)
- NADK2 (NAD kinase 2, mitochondrial)
- NFKB1 (nuclear factor kappa B subunit 1)
- NOS3 (nitric oxide synthase 3)
- NPC1L1 (NPC1 like intracellular cholesterol transporter 1)
- PCK1 (phosphoenolpyruvate carboxykinase 1)
- PLIN2 (perilipin 2)
- PNPLA3 (patatin like domain 3, 1-acylglycerol-3-phosphate O-acyltransferase)
- PPARG (peroxisome proliferator activated receptor gamma)
- PTGS2 (prostaglandin-endoperoxide synthase 2)
- SCD (stearoyl-CoA desaturase)
- SCN5A (sodium voltage-gated channel alpha subunit 5)
- SDC1 (syndecan 1)
- SNCA (synuclein alpha)
- SREBF1 (sterol regulatory element binding transcription factor 1)
- TCF7L2 (transcription factor 7 like 2)
- TLR1 (toll like receptor 1)
- TLR2 (toll like receptor 2)
- TLR4 (toll like receptor 4)
- TLR6 (toll like receptor 6)
- TNF (tumor necrosis factor)
- TP53 (tumor protein p53)
- UCP1 (uncoupling protein 1)
- UCP2 (uncoupling protein 2)
- UCP3 (uncoupling protein 3)
